Gene set: skeletal muscle hypertrophy
Species: Mus musculus (genes given as human orthologs)
Database: Harmonizome dataset MPO Gene-Phenotype Associations
Description: Hypertrophy (increase in size) of muscle cells (as opposed to hyperplasia, which refers to an increase in the number of muscle cells). (Human Phenotype Ontology, HP_0003712)
Link: http://www.informatics.jax.org/searches/Phat.cgi?id=MP:0009461
Set type: phenotype
Association: gene-phenotype associations from phenotyping studies of knockout mice
Measurement: association by various assays depending on phenotype

Genes (7):
DMD MSTN SELENON SGCG TCF15 TRDN TRIM55
